# glutamate-tRNA ligase activity

Organism: Candidozyma auris
Source: Gene Ontology annotations
Aspect: molecular function
Evidence codes: IEA electronic annotation

Catalysis of the reaction: ATP + L-glutamate + tRNA(Glu) = AMP + diphosphate + L-glutamyl-tRNA(Glu).

Genes annotated directly (3):
- CJI97_001450: enables, IEA
- B9J08_000356: enables, IEA
- CJI97_000356: enables, IEA

Identifier: GO:0004818
Synonyms: glutamyl-tRNA synthetase activity
Parent terms: is a aminoacyl-tRNA ligase activity
